Organism: Homo sapiens
Source: Enrichr library COVID-19 Related Gene Sets 2021
Set type: gene sets from coronavirus studies: infection signatures, host interactors and screen hits
Resource: https://maayanlab.cloud/covid19/

Genes (378):
ABHD8, ABL2, ACAA2, ACADS, ACADVL, ACSM5, ACTC1, ACTG2, ADAM15, ADAMTS1, ADAP1, AGO2, AK1, AKAP13, AKT2, ALDOC, ALOX12, AMTN, ANAPC1, ANAPC13, ANGPTL4, ANKFY1, ANKRD33B, ANXA2, APOBEC1,
APOL6, AQP3, ARG1, ATP2B4, ATPAF2, ATRN, B3GALT4, BACE2, BAMBI, BBS9, BORCS6, BPIFA1, BRK1, BYSL, CALHM2, CARD19, CASQ2, CAVIN3, CCDC102A, CCDC124, CCDC184, CCDC93, CCL21, CCN3, CD151,
CD300LG, CDC42EP2, CDH22, CDK19, CDO1, CECR2, CENPB, CENPV, CHN1, CHPF, CHST12, CHST2, CKM, CKMT2, CLEC14A, CNIH2, CNTN2, COG7, COPE, COQ8B, CORO1A, COX6A2, COX7A2, COX8A, CPT1A,
CPT1B, CRIP1, CRIP2, CSRP3, CXCL12, CXCL5, CXCR2, CYB561, CYSTM1, DES, DGCR6, DGKA, DHRS1, DHRS7C, DOHH, DUSP7, DYRK2, ECH1, EEF1A2, EFNB1, EIF2B3, EIF4EBP1, EIF6, ELOF1, EMP3,
EPHA1, ERCC1, ETFDH, EVA1B, EVC, EVI5L, FABP3, FAM107A, FAM110D, FAM89B, FEM1A, FER, FIBIN, FPR2, FXYD1, FXYD6, G0S2, GABRA1, GADD45B, GAS2L1, GATA2, GIMAP1, GJA4, GLIPR2, GNA11,
GNAI2, GPD1, GPIHBP1, GPR180, GPX1, GSTM3, GUK1, HADH, HADHA, HADHB, HDAC4, HIPK1, HMGCS2, HP, HSCB, HSD11B1, HSPB1, HSPB2, HSPB6, HSPB7, HYAL2, ICAM2, IER5, IFI30, IGF1R,
IGFBP3, IL11RA, IL18RAP, IL1B, IRF7, IRF9, ISG15, ISG20, ITGAD, ITIH5, JADE1, JAG2, JOSD2, KCNK3, KIF1B, KIF26A, KLHDC3, LAMTOR1, LCN2, LIN37, LIPE, LMNA, LMO1, LMOD2, LRFN3,
LRP3, LRP6, LRRC25, LRRC28, LRRC3, LTB, LTC4S, LTF, LYVE1, MACROD1, MANBAL, MARVELD1, MB, MBD3, MED4, METRN, MFHAS1, MGAT4B, MGST3, MISP3, MMP25, MNMIP1, MOB3A, MRPL46, MTHFD1,
MX2, MYBPC3, MYBPHL, MYH6, MYL4, MYLK2, MYOZ2, N4BP3, NCAPH2, NDUFA7, NDUFA8, NDUFB10, NDUFS8, NEURL1B, NHERF2, NHLRC2, NKAIN4, NKIRAS2, NMRK2, NOP53, NOXO1, NPDC1, NPW, NR2C2, NRXN2,
NSMCE2, NTHL1, NTRK2, NUBP2, NXPH4, OAF, OLFML2A, ORAI1, ORAI3, OVOL3, PADI4, PALM, PCBP4, PCDH1, PDE3A, PDGFB, PDPK1, PDZRN4, PEAK1, PECAM1, PEX10, PFKM, PFKP, PGK1, PGLS,
PGLYRP1, PHB1, PHC2, PHOSPHO1, PIEZO2, PIM3, PKDCC, PLIN2, PLP2, PNPLA1, POLR2I, POLRMT, POPDC1, PPP1R12C, PPP1R3C, PRICKLE1, PRICKLE3, PROK2, PRRT4, PSENEN, PSMB6, PTH1R, PTPRK, PTX3, R3HDM4,
RAB29, RAE1, RALGAPA2, RAMP2, RARRES2, RASL12, RCAN3, REM1, RFESD, RGS2, RGS5, RNASEK, RPS6KC1, RRAS, RSPH6A, S100A11, S100A16, S100A6, S100A8, S1PR4, SCG5, SCGB1C1, SCGB3A1, SDHAF1, SDHC,
SEL1L, SEMA3C, SEMA7A, SERPINA1, SERPINB1, SERPINE1, SERPINE2, SERPINF1, SIK2, SLC16A11, SLC16A3, SLN, SMAD6, SMCR8, SNAI1, SNURF, SNX15, SOX18, SOX7, SPECC1L, SPON2, SRPK3, STEAP4, STMN4, TAGLN2,
TAL1, TANC2, TBX2, TCAP, TCF19, TEDC1, TESC, TGFB2, THAP11, THOC6, TIMM10, TIMM17B, TIMM50, TMCC2, TMCC3, TMEM100, TMEM109, TMEM115, TMEM204, TMEM259, TNNC1, TNNI2, TNNI3, TNNT2, TOR2A,
TPPP3, TRABD, TSPAN18, TSSK6, TTC9B, TUBA8, TUBB2A, TXNL4B, TXNRD3, UBA52, UBE2L6, UCP2, UCP3, UNC5B, UPP1, USF3, USP31, VEGFC, VEGFD, VIPR1, VTI1B, WDR18, WFDC1, YIF1A, ZC3H12C,
ZFAND3, ZFYVE9, ZNF775

Gene list: Top 500 down genes for SARS-CoV-2 infection in Mesocricetus auratus hamster lung Day 14 from GSE162208
Study: GSE162208
